Organism: Homo sapiens
Source: Enrichr library Enrichr Users Contributed Lists 2020
Set type: gene lists contributed by users
Resource: https://maayanlab.cloud/Enrichr

Genes (154):
ACSS2 ERCC2 HEATR6 SCAP PRKCA ZFYVE1 NMT1 EDC4 TSC2 NLRX1 DUSP22 PHF19 RANBP3 TP53 ANKZF1 ABCF1 CHIC2 TCF25 RNF123 SPG7 CNOT10 HGS PUF60 TMEM115 MMADHC
SLC35B3 GPS1 PSMG1 GRIPAP1 TMEM44 CSNK2A3 CCDC92 SLC10A3 BMS1 VPS16 VEGFB GJC2 TTC23 ZNF333 BRD9 INPPL1 MCFD2 TATDN1 IDH3B DNAJC8 EXOC3 ZNF35 KATNB1 APEH CRAT
TYSND1 ZNF213 MAN1B1 LDHD MAP2K5 ZCWPW1 LARS2 KLHL22 POLR3A SPSB3 MCM7 DTWD1 LPIN2 DOLPP1 HPS6 EVI5L METTL5 ZNF250 ZBTB3 MAN1C1 SLC25A46 CRK FEM1A LARP7 GSDMD
TELO2 TPRG1L SLC26A6 EXD2 CDC37 COX10 BAP1 SNX17 MLYCD ATG16L2 FAM50A COG4 SLC9A1 ARFGAP1 VPS52 SH2B1 TTLL12 TAF15 VAMP4 CHRNB1 TBC1D13 NOTCH1 BARD1 LRSAM1 B4GALT3
GEMIN4 RBCK1 GCDH VPS39 COG2 TPD52L2 PNPLA7 MRPL35 NIPSNAP3B ABL1 PKNOX2 RNF121 TXNRD2 PLXNA3 NXF1 ZNF3 ZNF136 ABCC10 TADA3 FAS LRWD1 TRIM11 EIF2B5 SNAPC4 RPUSD2
ATP6V1E1 ILKAP PHRF1 AARS2 SCFD1 PTCD1 PSME3 NIPSNAP3A THADA GGPS1 PYCR2 DNAJB2 PIGP NAT10 TNK2 STK25 CSNK2A1 PIGQ ZNF142 FDXR KHNYN GRAMD1A UBOX5 UBE2J2 TEAD4
ZNF446 CPSF1 SIL1 ATP6V0E2

Gene list: D240 genes
